# PMC2829367__F1

Organism: Homo sapiens
Source: Harmonizome dataset PFOCR Pathway Figure Associations 2024
Set type: pathway
Association: protein-pathway associations extracted from figures in published literature
Measurement: association by literature curation

Selective matrix metalloproteinase (MMP) inhibitors in cancer therapy. (Pathway Figure Optical Character Recognition, )

Genes (8):
CCND1, CD44, CDH1, CTNNB1, GSK3B, LEF1, MYC, TWIST1

Study: PMC2829367
Link: https://pfocr.wikipathways.org/figures/PMC2829367__F1.html
